Organism: Pseudomonas aeruginosa PAO1
Source: iModulonDB, dataset precise411
Method: independent component analysis of an RNA expression compendium
Expression variance explained: 0.34%

Member genes:
- PA0069: hypothetical protein [Replication, recombination and repair]
- prtN (PA0610): transcriptional regulator PrtN [Function unknown]
- PA0670: hypothetical protein [Replication, recombination and repair]
- PA0671: hypothetical protein [Function unknown]
- PA0922: hypothetical protein
- pys2 (PA1150): pyocin-S2 [Function unknown]
- PA1466: hypothetical protein [Post-translational modification, protein turnover,and chaperones]
- PA2085: ring-hydroxylating dioxygenase small subunit [Secondary metabolites biosynthesis, transport, and catabolism]
- PA2288: hypothetical protein
- lexA (PA3007): LexA repressor [Transcription]
- PA3008: cell division inhibitor SulA [Cell cycle control, cell division, chromosome partitioning]
- PA3413: hypothetical protein [Function unknown]
- PA3414: hypothetical protein
- PA3616: recombination regulator RecX [Function unknown]
- recA (PA3617): recombinase A [Replication, recombination and repair]
- recN (PA4763): DNA repair protein RecN [Replication, recombination and repair]
- PA5530: MFS dicarboxylate transporter [Amino acid transport and metabolism]

iModulon: LexA iModulon
Regulator: LexA
Function: SOS response for DNA protection and repair
Category: Stress Response
Overlap with the known regulon: precision 65%, recall 73%
